Organism: Homo sapiens
Source: ChEA3 tissue library, lymphatic
Content: genes co-expressed with the factor in samples of this tissue

Co-expressed genes (300):
ZNF562 AGO3 TNRC6B RP11-386I23.1 RPL32P3 USF3 ADGRD2 ZNF681 THAP6 EYS NPAP1 ZNF543 POU5F2 CLDN20 YWHAQP5 PDE11A HNRNPA3P15 RP11-307A17.2 TMEM105 SLC14A2 RP5-1000K24.2 MYLK3 RP11-274B21.1 CYB5R4 EFCAB3
SYNRG MEGF11 PRSS40A CATSPERG CARINH NUCLEOLINP1 CEACAM22P TMEM212 KCTD18 CA6 RBM23 RP11-428G5.7 KIAA1328 HYKK PSEN1 AL023806.1 LRRTM4 LHX4 RP11-849H4.2 ZNF292 ZNF430 CHRM5 RP11-111M22.2 RAD54L2 ASB14
EFCAB5 ZNF141 AC017081.1 AC017081.3 VENTXP4 ZNF490 PCDHA4 ZNF557 SMAD2 RAB5CP1 PSMD10P1 TMPPE HMGB1P14 MTCO1P25 ADCY2 FOXL2NB KIF6 IZUMO2 ATP5MGL KLHL33 NSD3 AC012513.4 ZNF99 RPS15AP10 BNIP3P28
TSGA10 RP11-308D16.2 OPRD1 AP1S3 EP300 PDE6A RP11-30L15.4 CEP192 SETX ZNF8 AKAP9 CDKL5 CTDSPL2 RP1-37M3.8 RP11-188C12.2 PCDHB1 CREBBP PANO1 ECT2L KCNV1 FNBP1P1 ABHD1 SLC5A5 RP5-1049G16.4 KDM7A
GALR1 SLC26A8 CLN8 METTL22 GK5 RGS17P1 CCDC62 P2RX3 COA1 AC092933.4 UBE3D YAF2 KRT8P46 SRSF12 RP11-322D14.1 PNLIPP1 BBIP1 GSTT4 AC063976.7 PRMT8 OLA1P3 SLC35E3 MGAT4EP OR52U1P NPFFR1
RP11-483G21.3 ZNF652 SLC12A6 CNBD2 ZNF440 USP9YP3 AP003068.18 DELEC1 SSH2 FCAR KMT2C RP11-668G10.2 ZCCHC7 TRIM72 SMIM31 KRR1P1 AMD1P4 AL356289.1 FOXI3 MTND4P23 TBCK WDPCP SLC13A4 RP11-383F6.1 AKR1B15
SLC52A1 PABPC1P1 HNRNPA1P54 RPL23AP35 FAM221B AF111168.1 PAPOLG ZNF92 AC074019.2 PIK3CG ZNF280C ZIK1P1 STK31 DLEU1 CH17-60O17.11 IGHVII-44-2D SMARCE1P1 APOBEC3F UGT8 CTHRC1P1 MTCO3P21 MYCBP2 RPS3P2 RP11-507M3.1 ZNF471
ZNF665 CYP3A43 TM4SF20 RP11-829H16.5 C2orf81 LRRC74B GYG2P1 MCF2L2 INTS6 TDRD12 TAS2R30 L2HGDH KRT8P34 AC074141.3 SMTNL1 RNF111 CYB5R5 NSD1 RPL7AP10 SHOC1 FTLP10 ARRDC5 RPS20P15 HTN3 RPL7P41
ATP9B RP11-383J24.2 GPR25 SLC60A1 ANKRD44 HMGN1P36 KIAA1958 ZG16 KLC3 CYP4F8 NANOG ASH1L RP11-597D13.7 ZNF549 RP11-77H9.1 RBBP8P1 KNOP1P2 SMG1 ARID1B ARHGEF39 PTH2R AL645728.1 CTD-3006G17.2 RP11-114G11.3 CYP1A2
ZNF284 DPY19L2P2 MAGEA10 GSG1 ZBTB6 ZNF788P MAST3 SYT2 RBMY2FP LHFPL5 CBL LRRC18 ZNF606 SHISAL2A KAT7 OR7A17 CTD-2521M24.4 ZNF808 BNIP3P27 KCNA7 TUBB4BP2 ZIM3 ACSF3 RLIMP1 RNF223
ZNF814 OR7E94P PHC3 ENPP7P8 TNPO1P1 RP5-1198O20.5 STX8P1 NOPCHAP1 ZNF556 TMEM78 MTCO1P11 DUSP28 AANAT MAPK6P3 ZNF506 ZNF157 AKAP13 NONOP2 NDUFB8P2 EIF2S2P5 MAS1 ARHGAP19-SLIT1 ACBD7 ATXN3 DCDC1
GLIPR1L2 FAM193A CSPG4P12 SNRPGP4 RP11-294O2.1 LRCH1 RGR RC3H1 OFCC1 CTD-2623N2.3 TRAJ30 GDPD4 RP11-545M17.2 RP3-391O22.3 KLF3P1 HOOK3 FARP2 UPF3AP3 PABPC1P3 RP11-484L7.2 IGFL2 LTV1P1 MAP3K15 RP11-1109M24.14 RP11-586D19.1

Transcription factor: ZNF445 (zinc finger protein 445)
